# ELF1

Organism: Homo sapiens
Source: Harmonizome dataset JASPAR Predicted Human Transcription Factor Targets 2025
Set type: transcription factor
Association: target gene-transcription factor associations predicted using known transcription factor binding site motifs
Measurement: association by computational motif search

E74-like factor 1 (ets domain transcription factor). This gene encodes an E26 transformation-specific related transcription factor. The encoded protein is primarily expressed in lymphoid cells and acts as both an enhancer and a repressor to regulate transcription of various genes. Alternative splicing results in multiple transcript variants. [provided by RefSeq, Feb 2009] (NCBI Entrez Gene Database, 1997)

Genes (2500):
SERPINF2, H4C15, ASPHD2, SLC39A13-AS1, ISY1-RAB43, CT45A8, AZIN2, KRTAP10-1, PPAN-P2RY11, H3C7, KRTAP10-5, KRTAP10-6, NME8, FAM110A, COL13A1, SERPINA2, ITM2C, TYW3, MPG, POTEB3, MOGAT3, NUDT21, CT45A7, ADAMTS7, NANOS2,
GPR152, MRPS34, RNF224, CABP4, CDH24, ZNF101, SMIM22, SEPTIN12, SPAM1, KRTAP5-11, TREML2, LINC02762, NANOS3, R3HDM4, SIGLEC15, DMTF1, BIN3, ACSS2, DMAP1, GCGR, SYNGAP1, XAGE1A, ARHGEF1, RAB43, ICAM3,
NAT8, MRM1, SLC16A3, CNRIP1, SLC38A3, CT45A10, PRDM11, OR1D5, KRTAP4-3, FLII, RNFT2, SPRING1, LHX8, MAGEC1, POF1B, PARP10, OSGIN1, AURKAIP1, SLCO2B1, PYDC1, KRTAP23-1, OR56A5, RNASE3, TRUB1, ZP2,
UBE2L5, H2BC4, KRTAP10-2, PLA2G12B, SLC38A5, HMGCL, SIGLEC12, CRYZ, SNRPA, MINDY4, IVL, CFAP73, NCF4, NDUFV2, NUDT19, ARMC3, DEPDC5, MAGEB6, IL37, CSRP1, HNRNPH2, PSG4, MT1G, PRKCA, PXMP2,
SH3BGRL, XPNPEP2, SIRPB1, LEMD2, LGALS12, PARP8, FAM90A26, MOGAT2, OR10W1, EGFL7, ISLR, NOD2, PRDX5, PRR35, SLC35D4, TSPAN32, SLC25A47, SLC39A1, ISG20L2, FBF1, CCDC171, KRTAP4-5, KCND1, ADAMTS4, GNB3,
WT1, OR52K2, ECRG4, FXR1, KRTAP11-1, KRTAP10-3, FEM1C, GRIK5, PPP2R3B, STK4, KRTAP5-2, KCTD15, USP47, H3C13, RAET1L, REC114, AK1, SRMS, MFSD6L, ARHGEF40, FAM110B, EMG1, KIAA2013, LZTR1, ARID3C,
PLCXD1, ITGB3, KIF1C-AS1, SGK3, XRCC1, GALNT15, FNTA, CD99, CCDC137, ZNF646, ZNF668, SESN2, OR10S1, CDK5, TIAL1, OGFOD1, ZNF547, SLC25A35, HLA-DOB, SEC24C, SLC43A1, NTAN1, F8A3, PTGES, HCAR2,
HLA-F, OR10Q1, LTC4S, CHGA, PUS7L, TMC8, MINDY3, RTP3, SLC7A6, ACR, GDPD3, MOCOS, ZNF384, CMBL, GDF6, OR10G6, TFPI2, DEF6, PRKD2, REXO2, CDH15, NR4A2, DPH2, ZP4, TOR1AIP2,
LPL, GARNL3, LGALS7B, PLD4, ZC3H4, PINX1, SOWAHC, SEPTIN10, KRT81, FCRL1, GLTP, NOL10, ARMCX4, SLC48A1, LPIN3, MPP2, RAB32, FAM86B2, FAM86B1, VIPAS39, OPA3, DNAJB8, CGB3, DUSP13B, PCSK5,
ADIRF, TPTE2, LDB2, PTAFR, CHRDL2, CSF2, ZNF213, ZAP70, TESK2, ASTN1, ZNF48, H2AC11, LGALS9C, OR6B2, EBF4, CHCHD2, RNASE2, MECP2, CACNA2D4, ZKSCAN2, RBP5, KCNMB3, TARS1, GJB4, GARIN5B,
YARS2, MRPS9, PSMB8, CD2BP2, SHISAL2A, SLC44A3, GPNMB, TBC1D26, BTN3A3, ODAD3, THBS3, CGB8, FASN, DRD2, PRKAG3, TRPM7, EPN3, UVSSA, OR2S2, NRIP2, LMBR1, MLXIPL, OXER1, ELOA2, METTL25B,
OR2Y1, KCNN3, PGF, LIMD1, DTX3, MAGEB5, POLGARF, SRSF5, CMC4, GTF2IRD2B, SCN4B, COG4, SLAMF8, SCGB3A1, COQ10B, CNOT6, SMIM35, P2RY4, LCE1B, SKIDA1, KRTAP29-1, MARK4, SEZ6L, TSPYL2, SNN,
CFP, YY1AP1, ITPK1, SAA2, CIRBP, SSTR3, PHB2, SCO2, SPEM1, GPX1, CCDC87, KIRREL1, ATP6V0B, TSHZ3, STEAP1B, FIP1L1, RNASE12, SELPLG, RIMBP2, PEMT, ZNF296, CYP8B1, LSR, TMEM121B, LALBA,
KCP, BEND5, NPY4R2, AGAP1, S100A7, BPNT1, GKN1, NAV2, CIMIP4, MPP3, TRIM26, SPTBN1, SULT1C4, ZNF616, DCAF1, EPHA1, DOC2B, SBF1, FTHL17, SART3, CLN3, PPBP, CORO1B, HPCA, EPS8L2,
NCK2, SOCS4, OXLD1, MAPRE2, MARVELD1, MRGPRG, ADAT1, SKAP1, E2F4, ZNF593, TSTD1, ERAP1, IST1, SELENOS, PIGU, P2RY8, NUDT22, SPRR2B, OR10AD1, GBA3, RFPL3, MDGA2, DCLRE1B, SLC16A9, GAST,
LIPH, PKMYT1, ATP2A1, UMAD1, ACSL4, LRIT2, ARFRP1, BAD, AQP12B, DDOST, LCE3B, LILRA6, NDUFA2, RPS13, NECTIN4, SFRP2, TRMT2B, ARHGAP6, MRAP2, POTEF, TEX12, SERPINE1, KLHL34, WDR1, MKRN3,
NCCRP1, NDUFAB1, GTF2A2, SOCS5, ZNF181, KRTAP26-1, PCDH12, ADGRG5, CGB1, ATP2B4, DBNDD2, HSP90AB1, CEMP1, UBP1, LOC124905743, EIF4ENIF1, SRPK3, PLIN3, DDX56, ENY2, FAM124B, CIB2, IDH3A, KTI12, RHEX,
KRTAP4-12, ERMARD, PLEKHG7, ZNF611, ACVRL1, PTPN14, TTL, DCAF11, PSG6, CYBRD1, XKR7, RFPL2, SMG7, RNASE7, ADPRS, AMIGO1, KRTAP12-2, SEMA4A, KRT15, SERPINA1, ZNF593OS, FRMPD3, CD109, HMG20B, FER1L6,
KRT7, PCMTD2, MAGEB17, GCSAM, SEMA3E, TAAR5, ANKRD45, PLAT, SLC38A1, YIPF6, ZFYVE27, VAV1, RRS1, SIRPD, OR51V1, FAM24B, PIK3C3, ZNF683, CTU1, LINC02893, SUMO2, IL27, RERE, TIMM13, CDK16,
PPP1R12A, CLCN2, FANCF, NKAPL, STEAP4, RIBC2, SMC1B, NCAPG, LMNB2, ANGPTL8, KCNK15, NHSL1, PPP3CA, BTG1, SBNO2, TMEM222, VDAC2, TRMT112, CA4, CAV2, SLC25A2, LHFPL3, PIK3CB, SPACA5B, IREB2,
DNPEP, SLFN12, PILRB, RNPEP, ISL1, IFI27L2, REXO1, STX16, TP53RK, AK2, PLGLB2, MYH2, DUSP22, LIM2, SP6, MC2R, NTRK1, GCLM, CCDC25, EPHB1, MMAB, SNAI3, IL17RA, CCDC116, NAA11,
EFCAB14, SFTPA2, RHOQ, POLK, PROC, CREB3L4, FBXO32, HSD17B4, LHFPL6, OR52B4, ICAM2, HLA-A, CYP4V2, TMEM9B, PLXNB2, ERC2, TLNRD1, PDSS2, PXDN, SLC25A21, TBATA, CST11, OAS3, POLM, SOS1,
YTHDC2, ABCB1, TSPY10, RASIP1, NR0B2, ENDOU, BRINP3, PTGR1, TNS1-AS1, TRAF6, RAG1, N4BP1, FOXL3, EIF3D, ALG10B, BRD7, HOATZ, COX5B, CEP128, ATP6V0A2, RPL22, DDX55, TADA2B, RER1, RFPL4B,
PIRT, APOA2, RORA, PRAMEF4, POLR2G, STRC, KHNYN, CYP4F11, ZKSCAN5, PIP5K1B, TONSL, CARMIL2, SMARCD3, PARPBP, NUP37, KRTAP4-11, KRTAP5-7, COMTD1, PASD1, PODNL1, BEX4, ADSL, TTLL10, RUVBL2, TAL2,
PDCD1LG2, ACSM4, ZFYVE28, TOX4, MYCBP2, SLC17A4, MASP1, CDH17, PRSS23, OR5F1, OR10H5, MRPL40, TGFBR1, KDELR3, ZNF266, ZMYND11, KCNC4, AFG3L2, TCAP, SCGB2A2, NEK2, AKR7L, SLAMF1, TPPP2, ULK1,
FHL5, NAA30, SOHLH1, RIPOR2, FOXF2, ASCL1, ALKBH8, TSPO2, TIMELESS, CLCF1, CCDC71L, FGF13, IL36R, SETD7, SLC33A2, DNER, SYNDIG1L, CCNO, KRTAP4-6, KRTAP4-4, LRRC55, ALAS2, MTMR9, PLXNC1, CS,
CYRIB, KCTD18, KRTAP5-3, GPR83, ETFA, SLC37A1, OR6A2, RASGRP4, BACC1, TMEM185A, AP3B2, CCS, KLK6, RAB5A, EFHB, MRGPRE, YWHAB, HAPLN4, CHAMP1, AGER, SERPINI1, PDCD10, TMEM164, ALOX12B, OPCML,
ZNF518A, MFNG, GSX2, MRGPRF, GRK1, CD300A, ITGA6, PCGF5, LRRFIP2, CENPT, GOLGA8R, GOLGA8O, FAM156B, KRTAP3-3, GRK6, CREB3L2, DDX49, C1QTNF1, PPY, MEMO1, SPMIP8, RHOXF2B, ARHGAP35, MMP28, CWF19L1,
KAT6B, STARD6, KIF20B, ATOH7, TBC1D3I, DQX1, POLG2, FGF17, CNTN5, FCRLB, NRL, ARL17B, AMMECR1L, ZNF761, CDRT15L2, OR51G1, KRTAP13-2, TIAM1, S100A9, DRAM2, SMIM38, IL4I1, ZNF574, ZNF836, MYBPC2,
XYLT1, CCL14, MRPL54, PEX26, CILP, TINAGL1, ARL2, PCDHGA1, GCA, PYGO2, NEK7, BTN3A1, SMIM10L2B, NAA60, ZNF597, CSNK2A2, CSTB, TTC16, GPIHBP1, RNF11, GALNT8, ZNF267, PHLDB2, NID2, DCST2,
DCST1, REPS1, ESYT3, CAMK2D, SDR42E2, HMGCLL1, KRTAP5-1, ENO2, DGCR6L, HCN3, BTG4, MRPL23, SH3PXD2B, ZNF415, TMEM125, CALML6, GYPE, PHOX2A, SPINT1, ROPN1, VPS13D, TNFRSF18, RRP1B, ASMT, KRTAP16-1,
DEPDC4, SPAAR, RHOG, RNASE6, ZNF284, MARK1, NPNT, ZDHHC13, TFCP2L1, PSMD13, PRAM1, SACK1C, SPRY3, OR10G2, FBXL17, ASXL1, NPIPA8, WDR24, MGAT5B, MCF2L, OR4F17, FREM3, RPL13A, SIRT7, NMBR,
VTA1, SLC22A11, IL10, POC1B-GALNT4, LCN1, GAL3ST1, FCGR3B, GPR31, SCARB2, AP1G1, C1QTNF8, TMED9, CD207, MPZL3, CD22, SLC67A1, COQ8A, PCDHGC5, ACCSL, RANBP3, BLM, TMEM35B, OSBPL6, LRRC49, TMEM69,
SH3BGRL3, RINL, PMEPA1, PLEK2, NR1D1, FUT6, FAM25G, EPB41, PLA1A, OR6K2, ELOVL6, ZFPM2, SLC1A3, ZSCAN10, DGKA, SLURP2, SLC6A4, MMP24OS, SLC1A4, H1-7, SMOX, TMEM234, OR13J1, CD79A, DCTN3,
ASH2L, FGFR4, DAZAP2, TXN2, ZNF660, HMGXB3, GZMH, STRN, TGIF2LY, DUOX1, EPDR1, ZNHIT1, TTC29, ALDH1A3, KIF9, HDDC2, ZNF727, NUMB, ANGPTL6, PADI3, DCTN5, PALB2, LHB, REEP2, COPG1,
CD6, MUCL3, SERPINI2, FGL2, MYH14, CRYBB3, RGS14, ZNF358, RNF139, SMIM20, NEURL1, UAP1L1, RNF144B, SPANXA2, GPR146, VSIG10L, FKBP2, CALML4, GSTT2, PRG2, PRAG1, SPNS1, RBPMS2, NUDCD1, FBXO24,
MVB12A, BST2, KLHL35, DRC11L, CCR7, MTFR1L, SPACA3, HCAR3, RCOR2, NCLN, RNF141, BLACAT1, CENPVL3, RSPH9, FGFBP1, PRICKLE1, DYNLT2, GALR3, CCDC15, TAF2, CDCA5, SLC25A24, ZNF319, NUMA1, DERL3,
FDX2, ING3, CDK12, DBX2, GOLGA3, SPOCD1, OR2AE1, POTEC, INTS9, RGL2, FNBP1L, MYH11, BTK, RPL36A, ATAT1, CCT3, TUBG1, TNN, MAP3K13, KIF26B, TAS1R2, KCNK4, NME1-NME2, RSL24D1, LVRN,
FA2H, NANOGP8, AGGF1, EDA2R, APOH, FGF1, KCNV1, CLEC1B, CTAGE8, TBC1D9, TRMT10A, DPM1, MOCS3, FOXK1, PRMT9, CDH11, ATPAF1, MYO1E, ACOT13, TDP2, RILPL2, ACTR1B, NSUN7, CD180, PTPN12,
SRGAP2B, DUSP12, OR52A1, PEA15, BORCS6, DBT, DDX27, TTF2, ZFPM1, CYP7B1, SEC63, SLC8A3, SELENOP, SAMD15, RTL8B, EDN2, RUNX1, CCDC190, SLC26A11, RFFL, SIRPG, PGM2L1, APRT, TYSND1, UTF1,
PPIH, ZNF467, ZNF763, EPX, RAB28, HMGCS1, ERVK3-1, LGALS3, LNX2, AP2A2, ARHGAP11A-SCG5, TMEM238L, ZFAND3, PIP5K1C, ATG2A, EIF3J, EIF2B2, GPR132, DUSP19, EIF4A1, GAS2, SLC26A7, CEACAM5, STK24, CT45A5,
FAM236C, CC2D1B, H3-3B, NT5C1A, HS6ST2, CAB39, APOBEC3D, CUTA, OR6C4, KRT38, C8G, AGTRAP, SH2D1B, TM4SF19, NCOA1, HTRA2, IL12RB1, S100A14, SLC13A1, EYA2, OR2T5, TM6SF1, GNA13, TSPO, MYRIP,
ZNF140, DGAT2L6, TAF6L, NDUFA9, AKAP3, NHLRC1, OR10X1, CPAP, GNG11, PURB, DZIP3, CIP2A, NDUFA12, DNAJB12, MSANTD3-TMEFF1, IL18BP, OR52I1, LIF, CDAN1, SLC25A34, FGF20, PRSS48, NAV1, SLC4A2, KCNK1,
SFT2D1, CD209, HLA-DRB3, FPR3, TRIM44, SCO1, SH3D19, TFAP2E, CRABP2, LIME1, MAP3K5, ZNF792, CALML5, DNMT3B, PLD3, USF3, ADORA1, TRIB3, TICAM1, TTC22, ZNF334, POLL, FAH, SH2B3, LZTS1,
MPHOSPH9, CNIH4, SCYGR10, SIPA1L2, SELENOM, ESCO1, EDNRA, FNDC5, MEIS2, HMOX1, NAIP, LEPROT, HELZ2, PFKFB2, PUDP, KCNC3, NUP98, PGAP2, KIR2DL3, TEKT4, MBD4, LYPLA2, COLEC12, NFILZ, KCNF1,
TOGARAM1, EXOC7, TRIP6, PGC, PRPH2, B3GNT8, NCBP2AS2, EPN1, RFT1, EEF2KMT, VPS16, HAS2, OR8J3, NCOA2, AURKB, RNMT, MRPS6, IBTK, NOL6, PRR3, PRIMPOL, MRPS31, LAMB3, ENO4, CIAO3,
PSMC6, MEIS3, PABIR3, RIC8A, BET1L, IDNK, GCLC, EGFLAM, ZNF69, ZXDA, DCDC2, PARP6, CIMAP1D, MYPN, HES3, MEFV, MED27, SNRPE, MBNL1, ZCCHC9, OR13C9, SIGLEC9, NUAK2, VWA3A, ZDHHC7,
DYNLL1, SASH1, SCFD2, GDAP2, GCNT7, LYPD6, SAE1, HCAR1, RNASE4, DMRT1, AKR7A3, ESAM, USP4, TRABD, CTSS, PLCG1, CNGB1, SOAT2, AGXT2, NUP43, CALHM1, PROK2, LCA5L, DMAC2, EXOC3L4,
PIGF, ARHGAP42, IFNL2, CEP55, NAA10, ARHGAP4, OR13C3, ZMAT2, THOC6, P4HA2, PRRG2, OR2T27, SDCCAG8, PHYKPL, CCL23, AKR1D1, TSC22D2, PIANP, SPRY4, PLPPR3, KRT83, CFAP299, TBL2, PIP4P2, SMIM5,
ZNF511-PRAP1, CLTRN, ZNF311, PKN1, CHID1, NANP, DUSP28, EIF1AD, KCNH1, OR51B4, CT47A7, CT47A4, CT47A3, CT47A2, CT47A1, CT47A9, CT47A8, CT47A6, CT47A5, CT47A12, CT47A11, CT47A10, NRAS, ZNF624, BLVRA,
MAN1B1, SERTAD1, B4GALT5, SPATA31G1, ACOT2, MRPS35, DEPDC1B, OR1S2, METTL21C, TANK, PGAM5, SMCP, CARD14, SLC35F5, AHSA1, MLKL, CCP110, HCCS, SPATC1, SERINC5, MAN1A2, BPNT2, LYPD4, DMRTC2, POLR1A,
SPATA19, LRP10, SERPINA9, PANX1, SAMD5, VCF1, ZNF664, CST9L, DCUN1D5, PRKCSH, CCDC32, TBC1D3G, ENPP4, TOPBP1, LDHD, MPPED2, SYT8, DGKH, SMIM26, TGM1, PAX2, IL9, IQCF3, CACNB4, MPLKIP,
TAS1R3, IRS4, SPATA2, CYP3A43, ARHGAP5, RUMY4, PRSS12, BHLHE41, DIDO1, PLPP5, ZNF837, ZNF414, NCEH1, OR51I1, ZEB1, TAS2R42, GIMAP5, GUCA1ANB-GUCA1A, TMEM186, FILIP1, HECW1, RCN1, CPSF4, GYS1, RBL1,
RAB3GAP2, RXFP4, PLPPR2, TPSB2, ARPC1B, SPPL2A, RHBDL2, C1QTNF5, IL5, UBQLNL, FNDC11, PITPNM1, PGM5, SLC22A25, SNX21, TNNC2, PAQR9, GABRD, GPC2, RCE1, EIF4E, SYNE2, GHRL, PTCHD3, BRMS1L,
PLEKHN1, DACH2, BLNK, MED14, NUDT6, AP3M1, KLC3, MAPKAP1, TMBIM4, ELOVL3, CACNA2D1, USF1, CYB5R1, ZNF609, LRRC27, ANKRD42, DUSP13A, HHATL, CTDSP1, CKLF, TK2, RSPH1, GARS1, ETS1, EXTL2,
SLC30A7, ENO3, LAMTOR1, COG7, RTL3, OSBPL7, PNPLA7, ZC2HC1A, SLC29A1, RPRML, KIR3DL1, RABAC1, ACAP2, FAM47E-STBD1, ALDOC, NKG7, FAM90A16, FAM90A9, FAM90A15, FAM90A20, FAM90A5, FAM90A13, FAM90A8, FAM90A18, FAM90A14,
FAM90A3, OR51A7, IGF2BP2, TSPOAP1, ESPL1, HERC2, SPINT4, TSNARE1, SNX12, PLEKHA1, GPR162, INHBA, TCEAL6, CRIP3, RPS6, BRD10, CPNE1, CCDC13, NUP155, RBP1, HERC3, ATP6V1B1, SP8, SLC45A4, P2RX1,
SKI, ADGRD2, NBEAL2, PPP1R14D, ELOF1, HMCES, FRG2C, OVOL3, SNX6, DMRTC1, IFNGR2, ZNF483, VPS26C, TARM1, HSFX4, PARVG, RNF2, RPTN, LTB, SMPD1, AKAP6, CDH4, CORT, ZNF511, PABIR2,
S100A8, ZNF808, TCEAL2, SPINK7, TMEM35A, CABP1, SLC49A3, PATE2, SLC23A1, UTS2B, P3H1, SOX10, TMEM255A, BSX, MAP10, HMGN2, BTLA, ENPP1, PRSS3, CCDC163, AGAP3, SEPTIN3, ADAMTSL1, STIMATE, STIMATE-MUSTN1,
SGO2, MRPL12, KDELR2, RAB22A, TRMU, RTL8A, CTNNBIP1, ZNF225, TOPAZ1, NBAS, KLHL40, ESRP2, NAA15, CDCA2, SRRM5, COMMD2, ZDHHC15, UFSP2, SF3B3, RNF167, SLC25A11, ZC2HC1C, TMEM239, OAS1, ANO10,
PSMG3, ICE2, RAB33B, LENEP, NTF3, TNFRSF6B, LIN9, WFDC10A, MRPL53, SMIM24, AGAP2, TRMT2A, PIKFYVE, MTIF3, AQP3, ZFHX2, KDM4A, VASH2, ANKHD1, SMIM42, MUC5AC, MED7, RAB35, ANAPC16, MAPKAPK5,
ZNF347, ZNF224, NUDT14, PINLYP, GRM4, MIURF, TUBA3D, CATSPERQ, FLNB, KRTAP10-11, MMP19, TMEM102, LUZP1, KRTAP2-3, TMEM126B, KCNV2, IL12A, GHSR, CHML, MYADM, CYP2J2, ZNF276, AARD, TOR2A, MYOF,
AGPAT4, TMED8, SPATA6, ASRGL1, GALM, SLC25A16, AHCYL1, OR1G1, CSF3, CRTAC1, PTRH1, SUMF1, OR6K3, PRTFDC1, AMN1, MSTO1, TSPAN3, TIRAP, USP6, NUTF2, MCUR1, WBP11, MMP9, FZD10, MATCAP1,
TUSC2, CNOT4, IL12B, ABHD16A, KCNK18, ABCA2, FRYL, TRIM56, LOXL4, RIMBP3B, DNAJC9, TSSK4, CCDC186, TMEM184A, TDRD1, ZNF696, KPRP, S100A1, SPESP1-NOX5, NUTM2E, MTPAP, CST9, AGFG2, PDE8B, ATXN1L,
PGPEP1, GOLGA8K, TTC4, MAMLD1, CLASP1, IDH2, ECSCR, GGCT, VSTM2B, ITGA2, KIAA1217, GRID1, QSOX2, NBPF3, PIK3AP1, KLHDC8B, FRMD1, PXDC1, PGK2, FABP1, BAK1, PTPRU, CYP4A22, NPRL3, SEMA4D,
VAMP5, RPL39L, MTX1, LRRC4B, TMEM31, LHFPL5, CRHR1, AMZ1, TSPAN8, TOX, TASL, OR10J5, MCC, SCN3B, LRRC24, CDH22, MTA1, HNRNPA1L3, ADCY2, PILRA, COLEC11, CHRND, ZNF367, SMG1, ZNF227,
OLFML2B, RAB40C, LENG1, MYPOP, FBXL15, CAPZA1, KRTAP10-8, TNNI2, GALR1, ZNF665, PF4, NBEA, BTBD9, ALOX5, APCDD1, ANO2, TIGAR, DNAH1, DCAF17, FUCA1, OR51S1, IL1RAP, PLPPR4, NTN5, PXDNL,
ABHD15, TPX2, RLBP1, MEX3B, UQCC4, BEND4, CMTM5, BCL2, DGKZ, TK1, GLOD4, MRM3, USP7, RELL1, MYO5C, TTLL6, NFATC3, AP5S1, ZNF783, HTR1F, BCHE, AFMID, PVR, ADNP, BTG2,
PRR18, YPEL4, NEUROD4, SLC35F6, CENPA, CST7, PDLIM4, CADM4, AMER1, ZCWPW2, SEC31B, MBD5, FHDC1, CYP4A11, SLC12A7, KRTAP2-2, CD163L1, DPH6, IP6K2, TRIL, ZNF682, CAP1, TBC1D5, PRR23D2, PIAS3,
PIP4K2B, ATP8A2, SCTR, CPA1, GABBR1, MICALL1, LTF, PLA2G7, FBXO39, BCO2, BECN1, DLX2, LIPG, FSCN2, GAL3ST3, RAB38, CELF3, TBPL2, GP9, SLC15A4, CSPP1, BMF, SEMA3G, CYP2A7, D2HGDH,
FLT3LG, MTMR7, ADAM15, OSER1, ATP6V1G1, PEX10, VPS37C, ERBB3, CISH, PLSCR3, NRTN, MAPKAPK3, ATP8B3, SDF4, BMP8A, RPS6KL1, CHSY1, TXLNB, SPATA2L, RPL7, TRIM33, CCKBR, TDRD7, CCDC134, GEMIN4,
KIF3B, FAM32A, LY96, TAF1A, MMP12, RAPGEF5, DYNLRB2, ZNF83, DOK3, TMEM107, UPF2, NKD2, BGN, ZNF559, HNMT, SIRAL2, SIRT3, MRGPRX3, NPAS3, CDC42BPG, DHRS3, IGFN1, GNAT2, DOHH, SSTR5,
ZNF180, LAMB1, ANG, CD40LG, SCRN1, TMEM8B, GLB1L3, PITRM1, VWA7, SLK, F2RL3, DHCR24, ARSH, THOC3, AKAP17A, GPBP1L1, LRP1B, CHST4, NEDD9, CD68, HSPA12B, CEP95, ST6GALNAC1, ANKRD37, AKT1S1,
OR2J1, INPP5B, SNX3, ABHD6, DEFB1, GAS2L2, TSPAN18, PEBP1, GLRX3, MRPL13, TDRD15, FBXO28, SLC19A2, GRPEL2, BCL2L15, DCAF12, FAM177B, CCL20, PSMB3, DSPP, CCNB1IP1, SAPCD1, KNOP1, UFD1, FKBP1A,
MTMR2, TNK1, PAM16, SLC35D2, MTPN, EVI2B, AURKC, MDH2, GPR119, INPP5F, ZBTB12, PARK7, PDAP1, NEMP1, SULF1, PRMT6, XPO6, UBAC1, CDY2A, TGIF2LX, YWHAZ, SCYL2, TRAM1, THAP10, MLLT1,
SLC6A12, SYNDIG1, CBFB, AMOT, KBTBD8, ATP5PF, ZKSCAN8, NIBAN3, CSF2RA, CCDC88C, KRTAP12-1, FRMPD4, PEX2, TCOF1, ZC3H12B, HORMAD1, STK36, RNF25, SLC31A1, DEK, CBY3, NUDT1, MRM2, CD247, TOP1MT,
HERC4, HOXB1, ZNF513, NEK6, PNPLA4, DAPK2, SPRR2F, NCOA4, GALNT18, MYT1, TPRG1L, PNPLA5, TBP, DPYSL4, CRY2, MEN1, TEX13C, ZBTB42, CAMSAP2, KCNK16, POC1B, CASP4, CENPVL2, PHF1, PTPRA,
DNAJB14, R3HDML, TMEM161B, PDPK1, FOXB1, TRIM36, RHOT2, TMEM50B, CAMK1D, ENDOV, PRIM1, OR2M7, RALGAPA2, WWP1, APOBEC3B, OR8G1, SPATA12, PCDHB16, KLHL18, IQCF2, PEAK3, SNX9, ANKRD44, PRKAG2, NUBP2,
NANOGNB, OR4C12, TRIM63, PLSCR2, NCF1, FRMD8, RBM17, UCP3, POLR1D, CYGB, KCNMB1, ARPIN-AP3S2, ARL16, HGS, MORN1, SNORC, SPAG11A, PTPN4, GSK3B, H2BC12L, PCP4L1, OR6C2, C3AR1, MIDN, RPL36A-HNRNPH2,
AFTPH, MTTP, EOGT, UBE2D2, OR2AG2, TIMM50, CAPN13, TDRD9, STMN3, ALPK3, CUEDC2, POLR3K, SNRNP25, CACNA1S, SERAC1, TCP11L2, MAGOHB, NPY, CYP4F22, PRSS27, GPR15LG, GOLT1B, RECQL, HMBOX1, TMOD3,
KRTAP1-3, LYSMD1, MEST, TNIP1, ABI2, CUL1, CXCR3, ZFPL1, RGSL1, EIF4G2, HYAL2, ZFP3, MAFF, MST1R, C4BPA, UTP14A, GJA10, TPM4, PSMD7, DOCK3, ASAP1, MYOZ1, SNAPC5, IFITM1, POU2F3,
OR6T1, FAAP100, THBD, CENPS-CORT, OR5P2, PTPRH, IZUMO3, MRGPRD, LRFN5, ABHD17A, HTR3E, ARHGAP11B, NBPF12, ARFGEF3, PRMT8, SH2D6, ABHD11, CHST3, ALAS1, GHDC, CAPN8, CDK15, FUT3, MESP2, TRIP4,
PCLAF, UQCR10, ZMAT5, DLK1, ADAMTSL3, GIMAP8, NPRL2, DEFB107A, SLC7A8, TEX55, LCN9, MINDY4B, BCR, LIX1L, FBRS, TMEM45B, H2BN1, TMSB15C, RERG, TF, LCE3E, SND1, NSUN6, ARL5B, TNFRSF11B,
METTL14, ID1, DNAJB1, PCSK7, ZNF654, RWDD2B, PLA2G2A, CDY1, KCNJ6, SPATA17, PBXIP1, RNASEH2C, CCDC68, HEXA, U2SURP, CTDNEP1, CERK, SYNPO2, SIGLEC1, DNAAF5, MANEAL, ARL6, PLEKHO1, FAM236B, DUSP11,
GZF1, TGM2, AMBP, ZNF12, CNPY2, ZNF221, SEC24A, ARL4A, GOLGA6L6, GOLGA6L24, GOLGA6L26, KIF24, ITPKB, HDGF, ZBTB47, CBLN2, BAAT, CD4, OR2AP1, SERPINB13, DGCR2, SLC43A3, KPNA7, ROBO3, PSMB9,
C1GALT1C1, LSG1, IRF7, ARFGEF1, KCNIP1, LOXHD1, ALKBH3, JPH3, LIX1, FBXW5, ACOT9, CTRB2, TAS2R38, ZNF600, CNIH3, PARG, GABRB1, GABRA4, RABEPK, ASS1, FBXL5, SNX16, RPL17-C18orf32, CCSER1, GTF2IRD1,
LINS1, HOOK3, SERPINA12, STARD4, UBXN1, CLTC, HSPBP1, TAFAZZIN, ZBTB49, DEFB4A, TMEM275, SAMD3, TMEM200A, ZSCAN18, ZNFX1, MED18, MVP, LILRB4, PCDHB3, PPP1R2C, DHX40, BZW1, CD200R1, FBLIM1, SPRR4,
KLHL3, GIPC1, KNDC1, ZNF14, CTDP1, CARD11, CD33, COMMD3-BMI1, ZNHIT3, MTAP, A1BG, FOXH1, PPP1R16A, SEC14L3, CSAD, HTR1A, PDXK, LRRC10, ZNF672, TM4SF5, MRPL30, GRM6, MYH15, DNTTIP2, DKK2,
CDKN2AIP, PACSIN2, ALOX5AP, RHOC, GDF3, TACR2, RPE, TUBGCP6, CEP83, ENTPD5, BBOF1, GOSR2, TBX18, MAN1A1, FAM162B, CABYR, HSD17B8, MPPE1, UQCRFS1, GABRB3, TCP11, TTC23, ETV1, TMA16, EEF1A2,
KCNAB2, WNK2, TMEM233, PCDHGC3, CALHM3, RPL27A, TRIM66, SKAP2, TRAPPC1, CNTROB, PRR29, CCL19, NCBP2, NKX2-3, KRT17, SEMA3F, VCAM1, DYSF, RBPMS, RNF19A, KLK13, GPN2, DDX50, SLC34A1, TRAFD1,
GMPR, SLFN13, ACER1, VTI1A, ACTR5, CHMP7, LBHD1, THEM6, RPS6KA2, HSD17B7, CYP2R1, ZNF816-ZNF321P, CAAP1, PDP2, TMEM203, RAB4A-AS1, FAM50B, DLL4, SPAST, APOBEC3G, FAM81A, OTUD6A, AUP1, RABL3, NTHL1,
GRIN2B, FBXO4, TRANK1, HLA-DPA1, HLA-DOA, EHD1, CCNYL1, CIMAP3, NDC1, RMC1, SPACDR, PHLDB3, KLHL1, SCG3, DOCK2, NLRP2B, IQCF5, PDS5A, MAGEL2, CCND1, KEL, SDF2, CD200, PTP4A2, CSKMT,
PRAMEF8, DCTN2, MS4A4E, MYO1G, H2BW1, PLEKHG4, ZNF528, EXOC5, YKT6, ZNF277, UNC13D, OR7A17, HMGB3, AP2M1, EPPIN-WFDC6, LIMCH1, TAC1, MRPL19, CCDC149, MAP1LC3C, NR4A1AS, SSR3, ACOD1, CEND1, FUT7,
PPP1R13L, PHOX2B, TNFRSF1A, SPAG11B, NEUROG2, PREB, MAGED4, HTR5A, ADCYAP1R1, HSPB3, APOF, BMPR2, CHRDL1, CNBD1, SMPD4, TAS2R41, LSM5, AVL9, KRT33B, B3GNT9, COL20A1, CCDC188, PYROXD2, DDRGK1, MYL6,
MAGEB3, CDHR2, RFNG, TNRC18, GGT7, NABP2, NIBAN1, PPP1CA, SUSD3, MLF2, SF3B4, FERMT2, SUMO4, PDE6A, EXOC1L, ZPLD1, PSG8, FCER2, ZNF578, SYNPO, TSC22D1, SMC6, SLC9A5, EML3, IL17RC,
MDN1, SNRPD2, RASSF6, KRR1, TBCK, MIMS1, C1QTNF9, FRS3, TOMM6, PLEKHS1, KLHDC7B, UBXN2A, S100A13, CHTOP, LRBA, RCSD1, DLC1, ZDHHC12, ZNF185, BCL7B, PTTG2, JMJD8, HES4, POGK, STX5,
TMEM120B, PTH2R, UPP1, HOMEZ, KCNH8, CDH13, FOXA2, CSF1, SELENON, XDH, NPIPB9, CHAD, ARID4A, ZNF420, SYNGR4, TMEM143, HPDL, TMEM219, GRAMD4, NUP58, IMPA1, TCP11X1, SHKBP1, MTMR12, KCNK7,
HNF1A, ARID5B, EMC4, NPY5R, MAB21L2, LOXL3, SAR1B, TUBA1B, DNAJC5G, RPLP2, DHX8, TUBB3, TSSK1B, PRSS16, ZNF653, GPR148, EFHD1, CIB4, PSMD4, NDUFB7, RPF2, MLST8, STX4, EPCAM, FBXL22,
CAPNS1, OR52W1, ING1, STXBP1, GXYLT1, ATF6B, FCHSD1, HAUS5, SURF1, RASEF, BAZ2A, PRAP1, VILL, AQP10, SLC26A8, SLTM, SLIT3, KIAA1958, DEDD, STARD9, NDNF, GNB1, FAM237A, SENP8, WDR35,
TPM3, CHRFAM7A, WFDC9, CCDC88A, MSANTD2, KREMEN2, CYB5R5, MMP25, TRIQK, SATB2, KRTAP4-1, LRTM2, MKRN2OS, IGLL1, CLPTM1L, TG, ALKBH5, ABLIM3, CASTOR1, ZC3H12A, LOC107985101, SIX1, GJC2, PTPRC, MIPEP

Link: https://ncbi.nlm.nih.gov/gene/84337
